GO term: transducin-mediated opsin signaling pathway
Species: Gallus gallus
Database: Gene Ontology annotations
Description: A G protein-coupled receptor signaling pathway that starts with an opsin molecule being activated by a photon. Opsins include rhodopsin and others visual receptors bind heterotrimeric transducin G proteins upon activation. Activated transducin alpha-subunit activates cGMP phosphodiesterase, which breaks down cGMP. The decrease in cGMP concentration leads to closure of cGMP-gated (CNG) channels, blockage of Na+ influx, and hyperpolarization of photoreceptor plasma membrane, leading to transmission of signal through synapses. The signal is terminated by phosphorylation of the C-terminal tail of rhodopsin by rhodopsin kinase to allow arrestin to bind and block G protein binding. Typical examples are rhabdomeric photoreceptors in the eyes of deuterostomes.
Identifier: GO:0141190
Synonyms: cGMP-mediated opsin signaling pathway; ciliary opsin-mediated signaling pathway; cyclic-GMP-mediated opsin signaling pathway; cyclic-nucleotide-mediated opsin signaling pathway; Gt-mediated opsin signaling pathway
Parent terms: is a G protein-coupled opsin signaling pathway
Aspect: biological process
Evidence codes: IEA electronic annotation; ISS sequence or structural similarity

Genes annotated directly (2):
- GNAT2 (G protein subunit alpha transducin 2): involved in, IEA
- RHO (rhodopsin): involved in, ISS
